Compound: TRIDOLGOSIR
Species: Homo sapiens
Database: Probes & Drugs

Targets (5):
- ALPHA-MAN-IA: biochemical pActivity 8.41
- LEMD3 (LEM domain containing 3): biochemical pActivity 6.4
- MAN2A1 (mannosidase alpha class 2A member 1): inhibitor
- MAN2B1 (mannosidase alpha class 2B member 1): biochemical pActivity 8.0; cellular pActivity 6.0
- MAN2C1 (mannosidase alpha class 2C member 1): biochemical pActivity 5.76
